Organism: Homo sapiens
Source: Rat Genome Database disease ontology annotations
Evidence codes: IAGP association of genotype and phenotype

Genes annotated directly (1):
- POMGNT1 (protein O-linked mannose N-acetylglucosaminyltransferase 1 (beta 1,2-)): IAGP from OMIM; IAGP from ClinVar PMID:17576681; IAGP from ClinVar PMID:25741868

Disease: muscular dystrophy-dystroglycanopathy type B3
A muscular dystrophy-dystroglycanopathy type B that has material basis in homozygous or compound heterozygous mutation in the POMGNT1 gene on chromosome 1p34.1.
Identifier: DOID:0112378
Synonyms: congenital muscular dystrophy-dystroglycanopathy with impaired intellectual development, type B3; congenital muscular dystrophy, POMGNT1-related; MDDGB3; MUSCULAR DYSTROPHY-DYSTROGLYCANOPATHY (CONGENITAL WITH INTELLECTUAL DISABILITY), TYPE B3; Muscular Dystrophy-Dystroglycanopathy (congenital with mental retardation), Type B, 3
Parent terms: is a autosomal recessive disease; is a muscular dystrophy-dystroglycanopathy type B; is a intellectual disability
